# Capn7

Organism: Mus musculus
Source: miEAA, miRTarBase mature

microRNAs (2):
mmu-miR-30e-5p, mmu-miR-425-5p
